Organism: Aspergillus nidulans FGSC A4
Source: Gene Ontology annotations
Aspect: molecular function
Evidence codes: IBA biological aspect of ancestor; IEA electronic annotation; ISA sequence alignment

Genes annotated directly (1):
- ANIA_02526: enables, IBA; IEA; ISA PMID:20081005

GO term: ketol-acid reductoisomerase activity
Catalysis of the reaction: (R)-2,3-dihydroxy-3-methylbutanoate + NADP+ = (S)-2-hydroxy-2-methyl-3-oxobutanoate + NADPH + H+.
Identifier: GO:0004455
Parent terms: is a oxidoreductase activity, acting on the CH-OH group of donors, NAD or NADP as acceptor
